Non-coding RNA: snRNA
Caenorhabditis elegans, WormCat

Genes (129):
H27M09.6 C41G6.17 C47F8.9 sls-1.5 B0205.15 K03B8.10 sls-2.10 sls-2.18 sls-1.2 F11A5.14 ZK897.4 Y17G9A.90 C35D6.7 smy-5 sls-2.14 Y54G9A.8 C52E4.8 sls-2.2 K09B11.16 F38E11.11 sls-1.11 smy-12 sls-2.16 ZK1251.14 sup-6
B0213.21 T27E4.12 F15H9.5 K09B11.13 smy-4 F08G2.11 B0213.22 F56H6.15 F54D8.7 sls-1.9 T20D3.12 sls-1.12 T27E4.11 F15H9.6 F38E11.10 smy-6 Y47H9A.2 T27E4.10 sls-2.11 F32B5.9 sls-2.6 W07G1.8 F07C6.5 Y17G9A.85 K09B11.11
sls-2.9 F35C11.9 T10H4.17 M163.13 smy-9 T10H4.16 sls-1.3 T11F9.15 F08H9.11 sls-2.7 smy-10 smy-8 sup-39 W04G5.11 sls-2.15 sls-1.6 F36A4.23 T11F9.16 F08H9.10 T27E4.22 sls-1.10 sls-1.1 C28A5.7 W07G1.24 F08G2.9
K09B11.15 sls-2.13 sls-1.4 mir-1831 T14B4.10 ZK897.2 F54C8.9 C53B4.9 F42C5.12 W05B2.8 sls-2.4 F08G2.10 F20D1.21 smy-11 F40G12.13 Y57G11C.35 K09C6.12 F10D2.13 sls-1.7 C05G6.4 sls-2.8 T08G5.11 B0213.23 C53D6.16 W07G1.9
F35B3.10 F32D1.12 F54C8.8 Y9C9A.111 sls-2.5 sls-2.1 Y69A2AR.36 R07E5.16 F56H6.16 C27H5.11 ZK897.3 smy-1 R05D7.6 sls-1.8 B0213.24 T20D3.13 K09B11.14 sls-2.12 F54C8.10 F40G12.14 C53D6.12 K09B11.12 sls-2.17 sls-2.3 T08B6.62
smy-7 C35D6.6 F56H6.14 F56A12.5
